Incontinentia pigmenti
Homo sapiens, Enrichr library Rare Diseases AutoRIF Gene Lists

Set type: genes associated with a disease
Resource: https://amp.pharm.mssm.edu/geneshot/

Genes (97):
ABO, ADM, AIDA, BCL6, BGN, BOK, BRCA1, BRCA2, C6, CAD, CCL11, CD14, CD34, CD4, CD40, CHUK, COIL, CTAG1B, CTAG2, CYBB, CYLD, DKC1, DMD, EDA, EDAR,
EDARADD, FADD, FAS, FHL1, FLNA, G6PD, GABRA3, GAL, GDI1, GEM, GNAQ, HP, IDS, IKBKB, IKBKE, IKBKG, IL10, IRAK2, IRAK4, IRF6, IRF8, ITCH, LAT, LPA, MAL,
MBP, MECP2, MLKL, MOS, MPP1, MSC, MSN, MTCP1, MTOR, NDP, NES, NF1, NF2, NFKBIA, NOD2, NOS2, NSDHL, OCLN, OTC, PAH, PALM, PGD, POLE, POMC, PRDM1,
PTER, RAF1, RAN, RBPJ, REL, RELA, RIPK1, RIPK3, RPE, SHARPIN, SLC6A8, SRI, STS, TDH, TLR2, TNF, TNFRSF1A, TRAF2, TRAF6, UBB, UBE3A, VBP1
